# PMC8040704-jcav12p2673s2.xlsx-Up-regulated Genes In EBF1-Unnamed 0

Organism: Homo sapiens
Source: Enrichr library Rummagene signatures
Set type: gene sets mined from supplementary tables of open-access papers
Resource: https://rummagene.com/

Labelled up (475):
CDCA3, ASAH2, TMEM208, GDPD3, TMEM86A, UBE2I, MVB12A, EML5, RTL8A, ARRB1, CD177, RAB3C, TXNRD2, SOBP, HDAC10, NDUFV1, SIRPG, MMS19, PPP1R21, KMO, CCDC116, UNC45A, FARS2, G6PD, ATP6AP1,
ZNF287, HFE, EMC4, KLHDC1, CDK2AP2, ZFTRAF1, BABAM1, ABT1, FIS1, TECR, PPP4C, ADCK2, LLGL2, ELP5, SLIT1, CNTNAP3, ARPC2, CNGA4, SMARCAL1, TMUB1, SEPTIN6, OBSL1, SYTL1, KRT83, NUTM2G,
DRAP1, TMEM205, CAMK1D, CAMK2N2, ANKFN1, BLOC1S3, HPS1, YIF1B, MYH7B, CARF, BICC1, SRD5A1, PTPN22, LIPT2, ATP5MC1, MYL6, GFOD2, DNASE2, CHST1, WNT4, RAET1L, KIF22, EXOSC5, TEX264, LY6E,
FCHSD1, UBXN11, HLA-DRA, ELAPOR1, ABHD14A, FBXO24, IRAG1, HLA-DMA, HDHD3, NRIP3, PABPC1, DPY19L2P1, IFI30, AMACR, TAGAP, PPIE, KPTN, FAHD2A, APOL4, TMEM106A, SLC25A47, PHF19, OVCH2, MUTYH, PRMT2,
ZG16B, CYC1, SLC2A4, MRNIP, SNRPD3, RORC, RHBDL1, PEMT, AFAP1L1, APBA2, NCBP2AS2, SYT7, USP11, FHL3, PTPRA, BABAM2, NCAN, NOP10, MRPL53, PSMB6, TST, RUNX1T1, NAA38, NHERF2, HSD17B2,
CYGB, ASPHD1, ASF1B, SHH, NELFB, PIP4P1, GFER, AAMP, CDK5RAP3, DOK7, MCRS1, UCN2, ELOB, LSMEM2, ROGDI, H3C14, KRT8, KRT7, RPL7A, AMY2B, KLK8, NUTM2A, H3C15, B4GALT2, LFNG,
POR, GSTZ1, LYNX1, PIGY, IGSF9B, ERCC8, SCGB1A1, FKBP8, ERGIC3, RPUSD3, ANGPTL2, GIT1, DMKN, CRYAB, JMJD7, ADGRE1, RPLP0P6, DYRK4, TMEM54, UNC80, MAF1, MPP3, STX4, TUBA8, NRG1,
MECR, INF2, RAET1E, TMEM266, RNF26, LYNX1-SLURP2, BEST1, MEN1, CTSD, CTSZ, PLK1, ZNF775, S100A16, CIB1, AMY1B, WASHC3, BNIP1, LY6D, CAPNS1, APOL1, LYPLA2, DAO, LIN52, POMGNT1, PFKFB4,
ANKAR, ARL2, RPP38, EXO5, FGFRL1, SNRPB, MANBAL, ELOF1, CLDN9, HDAC3, SEC61B, CNTNAP3B, FAH, TPRA1, TYSND1, MED24, MSANTD2, BCL7C, POC1A, NRGN, ABCA7, IFNL3, CLU, RPL29, TSPAN18,
DPY19L2, ANGPT4, TFPT, IFT57, KDF1, RIMBP3B, MAPK12, SPATA20, YIPF3, GABRG1, IRF5, TBC1D10A, NDUFB7, NUDT9, NUTM2D, COL11A1, CYB561A3, NAPRT, NTF4, ARF5, AKR1C4, PABPC3, SIRPB1, FAM222B, NUMBL,
SLCO2A1, GRN, QTGAL, PRODH, POLR2J3, SEZ6L2, RFNG, PGLS, CHIC2, ARC, MAMSTR, COPS6, TIGD2, TRIM7, EVA1A, MMP7, CAPN8, COMMD5, DHRS2, MTUS2, C3, COX4I1, CCDC92, ERICH6, TATDN1,
SRD5A3, RAB40A, EDN2, RAB40B, EPOP, REP15, DAW1, AURKB, FAM209A, LAPTM5, KCNV1, COLQ, EFHD2, DTX2, ZDHHC12, KRTCAP2, SNX15, CATSPERE, TP73, GRHPR, RTL8C, ESRP2, SIGLEC15, DCAF5, CTSA,
NUTM2B, DNLZ, BLCAP, BTBD2, NMRAL1, UROD, PDZD11, ADK, PIH1D1, SGSM3, WDR13, BTC, TBP, ACTBL2, P2RX6, CISH, NME4, RAET1G, MAN1B1, NPNT, MYBPC3, PSMB5, TMEM141, AMY2A, DMAC2,
YBX1, PPME1, RIMBP3C, AMY1A, LYPD1, SPEG, FOXRED1, LINGO2, DPY19L2P2, DEXI, NUGGC, OXSM, PYURF, PRDX2, AKR1C3, CDCA4, CLN3, PKHD1, PRPH, NRM, KRT9, GRID2, AMPD2, SYNGR2, RPS19,
PSMB3, CAND2, RIMBP3, COL13A1, CD81, MRPL14, HMOX1, ZBTB17, MDH2, MKX, FAHD2B, TTBK1, DNAJC15, TSSK3, AGFG2, ACY1, VPS11, MIB2, NOTUM, FILIP1, CDIPT, FKBP2, APBA3, COX7A2L, SAP30,
FOXRED2, GRK2, RTL8B, GDPD5, NSDHL, COQ8B, C1RL, RAB40AL, BAK1, IFNL1, H2AZ1, ARF1, FAM124A, EZHIP, PRICKLE4, SH3BP1, DENND2A, SEMA4F, GPSM3, PLEKHO1, SORBS3, PRPSAP1, PSMB4, SPAG8, H3C13,
PEF1, OBSCN, ALKBH2, NUTM2E, NADSYN1, CZIB, TMEM255B, TLN2, HAL, LTBR, TWF2, ACRBP, TCN2, PACS2, SSNA1, TSPAN4, FAM209B, EBF1, KLK14, AMY1C, PCDHB15, UQCRC1, AKR1A1, AKR1C1, RNF187,
PELI3, TMEM165, SMDT1, ESRRA, MINDY1, SMIM5, NDUFA9, APOL2, COASY, CD74, CNTNAP3C, NME6, JPT1, CAPNS2, NFKBIE, CMTM3, MRPL51, SERPINF1, POLR2J, SDS, CNBD2, AKR1C2, NUTM2F, IFNL2, RAB3IL1,
RIBC2, BST1, RPLP0, SIRT2, PCDHGB7, POLR2J2, APOL3, PRR13, CORO7, PDPN, TACC3, LRRTM4, PYGO2, COPE, GLS2, PLPP2, FAM32A, PAFAH1B3, CORO2A, ATL1, ECSIT, CPNE1, TZMP1, PGGT1B, ICA1

Study: PMC8040704
